Organism: Mus musculus (genes given as human orthologs)
Source: Harmonizome dataset MPO Gene-Phenotype Associations
Set type: phenotype
Association: gene-phenotype associations from phenotyping studies of knockout mice
Measurement: association by various assays depending on phenotype

Genes (14):
MTERF2 OMA1 PDSS2 TK2 RNASEH1 PRKG1 MPV17 SESN2 TFAM BDKRB2 SUCLA2 CLPP POLG2 CTF1

Gene set: abnormal mitochondrial chromosome morphology
any structrual anomaly of the chromosome found in the mitochondrion of a eukaryotic cell (Mammalian Phenotype Ontology, MP_0011638)
Link: http://www.informatics.jax.org/searches/Phat.cgi?id=MP:0011638
